zymogen binding
Rattus norvegicus, Gene Ontology annotations

Binding to a zymogen, an enzymatically inactive precursor of an enzyme that is often convertible to an active enzyme by proteolysis.

Identifier: GO:0035375
Parent terms: is a enzyme binding
Aspect: molecular function
Evidence codes: IBA biological aspect of ancestor; ISO sequence orthology; ISS sequence or structural similarity

Genes annotated directly (3):
- Dmbt1 (deleted in malignant brain tumors 1): enables, ISS; ISO
- Csn1s2a (casein alpha s2-like A): enables, IBA
- Csn1s2b (casein alpha s2-like B): enables, IBA
